positive regulation of receptor signaling pathway via JAK-STAT
Rattus norvegicus, Gene Ontology annotations

Any process that activates or increases the frequency, rate or extent of the JAK-STAT signaling pathway activity.

Identifier: GO:0046427
Synonyms: up regulation of JAK-STAT cascade; up-regulation of JAK-STAT cascade; upregulation of JAK-STAT cascade
Parent terms: is a regulation of receptor signaling pathway via JAK-STAT; is a positive regulation of receptor signaling pathway via STAT
Regulates: positively regulates cell surface receptor signaling pathway via JAK-STAT
Child terms with annotated genes: activation of Janus kinase activity (1)
Aspect: biological process
Evidence codes: IBA biological aspect of ancestor; IDA direct assay; IEA electronic annotation; IMP mutant phenotype; ISO sequence orthology; ISS sequence or structural similarity

Genes annotated directly (18):
- Lep (leptin): involved in, IMP PMID:21250909; ISS; IBA; IEA; 1 more
- Tlr2 (toll-like receptor 2): involved in, IDA PMID:19661221
- F2r (coagulation factor II (thrombin) receptor): involved in, ISS
- Ghr (growth hormone receptor): involved in, IMP PMID:10976913; IDA PMID:11064147; IBA
- Adipor1 (adiponectin receptor 1): involved in, IMP PMID:18394428
- Cpap (centrosome assembly and centriole elongation protein): acts upstream of or within, ISO
- Hes1 (hes family bHLH transcription factor 1): involved in, ISS; IEA; ISO
- Agap2 (ArfGAP with GTPase domain, ankyrin repeat and PH domain 2): acts upstream of or within, ISO
- Il10 (interleukin 10): involved in, IBA; IEA; ISO
- Cxcl6 (C-X-C motif chemokine ligand 6): involved in, IDA PMID:21114767
- Stra6 (signaling receptor and transporter of retinol STRA6): acts upstream of or within, ISO
- Notch1 (notch receptor 1): involved in, ISS; IEA; ISO
- Cntf (ciliary neurotrophic factor): involved in, IDA PMID:15574731
- Prl (prolactin): acts upstream of or within, ISO | involved in, IBA; ISO
- Il5 (interleukin 5): involved in, IMP PMID:10867506; IEA; ISO
- Il6 (interleukin 6): involved in, IDA PMID:15659221; IDA PMID:16413512; IMP PMID:19061939; ISO
- Gh1 (growth hormone 1): involved in, IBA; ISO
- Akr1b1 (aldo-keto reductase family 1 member B1): involved in, IMP PMID:15746188

Genes annotated directly: involved in, IEA; ISO (4):
- Il10ra (interleukin 10 receptor subunit alpha)
- Il10rb (interleukin 10 receptor subunit beta)
- Kit (KIT proto-oncogene receptor tyrosine kinase)
- Usp1 (ubiquitin specific peptidase 1)

Genes annotated directly: involved in, ISO (16):
Il12b, Il12a, Il12rb1, Ifnl1, Calm1, Il23a, Il12rb2, Ifne, Calm3, Wdr48, Il4, Ep300, Il23r, Crlf3, Mir221, Calm2

Genes annotated directly: involved in, IBA (18):
Il7r, Prl2a1, Prl2b1, Prl3b1, Prl3c1, Prl3d1l1, Prl3d4, Prl4a1, Prl5a1, Prl6a1, Prl7a3, Prl7b1, Prl7c1, Prl7d1, Prl8a4, Prl8a5, Prl8a7, Prl8a9

Genes annotated directly: involved in, ISS; ISO (4):
- Camk2a (calcium/calmodulin-dependent protein kinase II alpha)
- Cyp1b1 (cytochrome P450, family 1, subfamily b, polypeptide 1)
- Erbb4 (erb-b2 receptor tyrosine kinase 4)
- Hes5 (hes family bHLH transcription factor 5)

Further genes annotated to more specific terms (1):
- Jak2 (Janus kinase 2)
